Organism: Homo sapiens
Source: Enrichr library Rummagene transcription factors
Set type: gene sets mined from supplementary tables of open-access papers
Resource: https://rummagene.com/

Genes (57):
- ABCA2 (ATP binding cassette subfamily A member 2)
- ADAM17 (ADAM metallopeptidase domain 17)
- ADH4 (alcohol dehydrogenase 4 (class II), pi polypeptide)
- ANKRD63 (ankyrin repeat domain 63)
- APC (APC regulator of Wnt signaling pathway)
- ATP2A1 (ATPase sarcoplasmic/endoplasmic reticulum Ca2+ transporting 1)
- BCL2L13 (BCL2 like 13)
- CDO1 (cysteine dioxygenase type 1)
- CELSR1 (cadherin EGF LAG seven-pass G-type receptor 1)
- COX8A (cytochrome c oxidase subunit 8A)
- CPN1 (carboxypeptidase N subunit 1)
- CSF2RA (colony stimulating factor 2 receptor subunit alpha)
- CXXC1 (CXXC finger protein 1)
- DHCR24 (24-dehydrocholesterol reductase)
- DNTT (DNA nucleotidylexotransferase)
- ERCC1 (ERCC excision repair 1, endonuclease non-catalytic subunit)
- FASLG (Fas ligand)
- FSHB (follicle stimulating hormone subunit beta)
- GBP1 (guanylate binding protein 1)
- GBP2 (guanylate binding protein 2)
- GBP3 (guanylate binding protein 3)
- GPER1 (G protein-coupled estrogen receptor 1)
- IDH1 (isocitrate dehydrogenase (NADP(+)) 1)
- IGFBP3 (insulin like growth factor binding protein 3)
- ITIH5 (inter-alpha-trypsin inhibitor heavy chain 5)
- LAP3 (leucine aminopeptidase 3)
- LDHA (lactate dehydrogenase A)
- LFNG (LFNG O-fucosylpeptide 3-beta-N-acetylglucosaminyltransferase)
- LGALS3BP (galectin 3 binding protein)
- LIF (LIF interleukin 6 family cytokine)
- MMP10 (matrix metallopeptidase 10)
- MMP11 (matrix metallopeptidase 11)
- NF1 (neurofibromin 1)
- NF2 (NF2, moesin-ezrin-radixin like (MERLIN) tumor suppressor)
- NNMT (nicotinamide N-methyltransferase)
- NOP56 (NOP56 ribonucleoprotein)
- PAM (peptidylglycine alpha-amidating monooxygenase)
- PFKP (phosphofructokinase, platelet)
- POLE (DNA polymerase epsilon, catalytic subunit)
- PSMD14 (proteasome 26S subunit, non-ATPase 14)
- PTTG1 (PTTG1 regulator of sister chromatid separation, securin)
- PTTG2 (pituitary tumor-transforming 2)
- PTTG3P (pituitary tumor-transforming 3, pseudogene)
- RUNX1 (RUNX family transcription factor 1)
- S100A10 (S100 calcium binding protein A10)
- S100A4 (S100 calcium binding protein A4)
- SLC25A4 (solute carrier family 25 member 4)
- SLC2A1 (solute carrier family 2 member 1)
- SLC2A4 (solute carrier family 2 member 4)
- SPRR3 (small proline rich protein 3)
- SQSTM1 (sequestosome 1)
- STXBP1 (syntaxin binding protein 1)
- TEKT2 (tektin 2)
- THY1 (Thy-1 cell surface antigen)
- TSPAN5 (tetraspanin 5)
- TXNIP (thioredoxin interacting protein)
- XBP1 (X-box binding protein 1)

Set: PMC7300082-41598 2020 66556 MOESM11 ESM.xlsx-Supplementary Table 10-NR4A2 NR4A2
Study: PMC7300082
